ANKRD34C-AS1
Homo sapiens, Enrichr library lncHUB lncRNA Co-Expression

Set type: genes whose expression correlates most with the named gene across public RNA-seq samples
Resource: https://amp.pharm.mssm.edu/lnchub/

Genes (100):
PWP1, CCT7, RAMACL, GPN3, ISY1, HNRNPCL2, AARSD1, HNRNPCL4, DAXX, DNAJC7, PRPS1L1, MRM2, PPIAL4E, PTGES3L-AARSD1, DNTTIP2, NEDD8-MDP1, GPANK1, ACTR6, HNRNPCL1, REXO4, ZMAT2, MRPL44, PRPF19, KIF4B, ANP32A,
COMMD1, PPIAL4D, GPATCH3, TAF12, TRIAP1, SAE1, RRP1, TSLIG3B, HIRIP3, UBE2L5, CWC27, KTI12, PWP2, NACA2, LRR1, H3-5, SLC9B1, MFAP1, FN3KRP, HNRNPM, EIF2B3, PSMC5, SURF6, SAFB, UTP3,
GARIN2, C9orf85, SNW1, NGDN, EDARADD, KPTN, PTTG2, ATP5MGL, MPHOSPH10, FKBP3, CFDP1, MCTS2, CCT3, APTX, RPEL1, RANGAP1, C6orf47, PPIAL4F, PPP1R2B, C14orf39, TOMM22, TSR2, PES1, PPIAL4A, EXOSC9,
TARDBP, SF3B2, HDGFL2, NUCLEOLIN, FTSJ3, STEEP1, PSMC3IP, TTF1, SLC4A1AP, UQCRHL, HNRNPA1L3, ZNF354C, UTP6, ZNF830, HNRNPC, WDR46, RBM34, CSNK1A1L, ANP32D, MRPL51, HNRNPA1L2, HSPA4, SETSIP, NAP1L4, PSMB7
